# SP5 (Sp5 transcription factor) (part 2 of 8)

Organism: Homo sapiens
Source: GTRD 20.06
Method: at least one ChIP-seq meta-cluster of the factor in the promoter, -1000 to +100 bp from the transcription start site

Bound genes, continued:
BPHL, BPI, BPIFA4P, BPIFB1, BPIFB2, BPIFB4, BPIFB9P, BPNT1, BPNT2, BPTF, BRAF, BRAP, BRAT1, BRCA1, BRCA2, BRCC3, BRD1, BRD10, BRD2, BRD3, BRD3OS, BRD4, BRD7, BRD8, BRD9,
BRF1, BRF2, BRI3, BRI3BP, BRICD5, BRINP1, BRINP2, BRINP3, BRINP3-DT, BRIP1, BRIX1, BRME1, BRMS1, BRMS1L, BROX, BRPF1, BRPF3, BRSK1, BRSK2, BRWD1, BRWD3, BSCL2, BSDC1, BSG, BSN,
BSN-DT, BSND, BSPRY, BST2, BSX, BTAF1, BTBD1, BTBD10, BTBD16, BTBD19, BTBD2, BTBD3, BTBD6, BTBD7, BTD, BTF3, BTF3L4, BTG1, BTG2, BTG2-DT, BTG3, BTK, BTN2A1, BTN2A2, BTN2A3P,
BTNL12P, BTNL8, BTNL9, BTRC, BUB1, BUB1B, BUB3, BUD13, BUD13-DT, BUD23, BUD31, BX255925.1, BX284668.6, BX323046.1, BX546450.1, BYSL, BZW1, BZW1-AS1, BZW2, C10orf105, C10orf143, C10orf53, C10orf67, C10orf88, C10orf88B,
C10orf90, C10orf95-AS1, C11orf21, C11orf24, C11orf58, C11orf65, C11orf68, C11orf71, C11orf87, C11orf91, C11orf96, C11orf97, C11orf98, C11orf98P3, C12orf42, C12orf43, C12orf56, C12orf57, C12orf60, C12orf75, C12orf76, C14orf119, C14orf132, C14orf39, C14orf93,
C15orf40, C15orf61, C16orf46, C16orf46-AS1, C16orf54, C16orf86, C16orf89, C16orf95, C16orf95-DT, C17orf100, C17orf107, C17orf114, C17orf58, C17orf67, C17orf75, C18orf15, C18orf32, C18orf54, C19orf12, C19orf25, C19orf33, C19orf38, C19orf44, C19orf47, C19orf48P,
C19orf53, C19orf84, C19orf85, C1D, C1GALT1, C1GALT1C1, C1GALT1C1L, C1orf105, C1orf116, C1orf122, C1orf159, C1orf167, C1orf174, C1orf198, C1orf21, C1orf21-DT, C1orf210, C1orf216, C1orf220, C1orf35, C1orf50, C1orf52, C1orf53, C1orf54, C1orf56,
C1orf74, C1orf94, C1QA, C1QB, C1QBP, C1QL1, C1QL1P1, C1QL2, C1QL3, C1QL4, C1QTNF1, C1QTNF1-AS1, C1QTNF12, C1QTNF4, C1QTNF5, C1QTNF6, C1QTNF8, C1R, C1RL, C1RL-AS1, C1S, C2, C20orf173, C20orf204, C20orf96,
C21orf58, C21orf91, C22orf15, C22orf23, C22orf31, C22orf39, C22orf46P, C2CD2, C2CD2L, C2CD3, C2CD5, C2orf15, C2orf42, C2orf68, C2orf69, C2orf72, C2orf76, C2orf78, C2orf92, C3, C3AR1, C3orf18, C3orf38, C3orf52, C3orf62,
C3orf80, C3P1, C4BPB, C4orf33, C4orf36, C4orf46, C4orf51, C5AR1, C5AR2, C5orf22, C5orf24, C5orf34, C5orf47, C5orf63, C6orf118, C6orf120, C6orf132, C6orf136, C6orf141, C6orf47, C6orf52, C6orf58, C6orf62, C6orf89, C7orf25,
C7orf57, C8A, C8B, C8G, C8orf33, C8orf34, C8orf34-AS1, C8orf58, C8orf76, C8orf82, C9, C9orf152, C9orf153, C9orf163, C9orf40, C9orf43, C9orf50, C9orf72, C9orf78, C9orf85, CA10, CA11, CA13, CA14, CA2,
CA3, CA4, CA5A, CA5B, CA5BP1, CA7, CA8, CA9, CAAP1, CAB39, CAB39L, CABCOCO1, CABIN1, CABLES1, CABLES2, CABP1, CABP1-DT, CABP2, CABYR, CACFD1, CACHD1, CACNA1A, CACNA1B, CACNA1B-AS2, CACNA1D,
CACNA1E, CACNA1G, CACNA1H, CACNA2D1, CACNA2D2, CACNA2D3, CACNA2D4, CACNB1, CACNB2, CACNB3, CACNB4, CACNG2, CACNG4, CACNG5, CACNG6, CACNG8, CACTIN, CACUL1, CACYBP, CAD, CADM1, CADM2, CADM4, CADPS, CADPS2,
CAGE1, CALB1, CALB2, CALCOCO1, CALCOCO2, CALCR, CALD1, CALHM2, CALHM3, CALM1, CALM2, CALM3, CALML4, CALML5, CALML6, CALR, CALR3, CALU, CALY, CAMK1, CAMK2A, CAMK2B, CAMK2D, CAMK2G, CAMK2N1,
CAMK2N2, CAMK4, CAMKK1, CAMKK2, CAMKMT, CAMKV, CAMLG, CAMP, CAMSAP1, CAMSAP2, CAMSAP3, CAMTA1, CAMTA2, CAND1, CAND2, CANT1, CANX, CAP1, CAP1P2, CAP2, CAPG, CAPN1, CAPN1-AS1, CAPN10, CAPN10-DT,
CAPN11, CAPN12, CAPN13, CAPN14, CAPN15, CAPN2, CAPN5, CAPN6, CAPN7, CAPN8, CAPNS1, CAPRIN1, CAPRIN2, CAPS2, CAPZA1, CAPZA2, CAPZB, CARD10, CARD14, CARD19, CARD8, CARD9, CARF, CARHSP1, CARHSP1-DT,
CARM1, CARMIL1, CARMIL2, CARMIL2P1, CARMIL3, CARNMT1, CARNS1, CARS1, CARS2, CASC11, CASC2, CASC3, CASC9, CASD1, CASK, CASKIN1, CASKIN2, CASP10, CASP2, CASP3, CASP4, CASP6, CASP7, CASP8, CASP8AP2,
CASP9, CASQ1, CAST, CASTOR1, CASTOR3P, CASZ1, CAT, CATIP, CATIP-AS1, CATSPER1, CATSPER2, CATSPER2P1, CATSPER4, CATSPERD, CATSPERE, CATSPERG, CATSPERQ, CATSPERZ, CAV1, CAV2, CAV2-DT, CAVIN2, CAVIN3, CBFA2T2, CBFA2T3,
CBFB, CBL, CBLB, CBLC, CBLL1, CBLL1-AS1, CBLN2, CBLN3, CBR1, CBR3, CBR3-AS1, CBS, CBX1, CBX2, CBX3, CBX3P2, CBX4, CBX5, CBX6, CBX7, CBX8, CBY1, CC2D1A, CC2D1B, CC2D2A,
CC2D2B, CCAR1, CCAR2, CCBE1, CCDC102A, CCDC102B, CCDC106, CCDC107, CCDC110, CCDC112, CCDC116, CCDC117, CCDC12, CCDC120, CCDC121, CCDC122, CCDC124, CCDC125, CCDC126, CCDC127, CCDC13, CCDC13-AS1, CCDC134, CCDC136, CCDC137,
CCDC138, CCDC14, CCDC142, CCDC144CP, CCDC146, CCDC148, CCDC15, CCDC150, CCDC157, CCDC159, CCDC160, CCDC162P, CCDC163, CCDC167, CCDC17, CCDC171, CCDC174, CCDC178, CCDC18, CCDC180, CCDC181, CCDC183, CCDC184, CCDC186, CCDC187,
CCDC188, CCDC190, CCDC191, CCDC192, CCDC194, CCDC200, CCDC24, CCDC25, CCDC28A, CCDC28A-AS1, CCDC28B, CCDC3, CCDC30, CCDC32, CCDC33, CCDC34, CCDC38, CCDC40, CCDC42, CCDC43, CCDC47, CCDC51, CCDC57, CCDC59, CCDC6,
CCDC61, CCDC66, CCDC68, CCDC69, CCDC7, CCDC71, CCDC71L, CCDC74B, CCDC74BP1, CCDC77, CCDC8, CCDC80, CCDC81, CCDC82, CCDC83, CCDC85B, CCDC85C, CCDC86, CCDC86P2, CCDC87, CCDC88A, CCDC88B, CCDC88C, CCDC88C-DT, CCDC9,
CCDC90B, CCDC91, CCDC92, CCDC92B, CCDC97, CCDC9B, CCER1, CCHCR1, CCIN, CCK, CCKAR, CCKBR, CCL13, CCL15, CCL16, CCL17, CCL2, CCL20, CCL24, CCL26, CCL27, CCL3, CCM2, CCM2L, CCN1,
CCN2, CCN5, CCNA2, CCNB1, CCNB1IP1, CCNB2, CCNC, CCND1, CCND3, CCNDBP1, CCNE1, CCNE2, CCNF, CCNG1, CCNG2, CCNI, CCNI2, CCNJ, CCNJL, CCNK, CCNL1, CCNL2, CCNO, CCNO-DT, CCNQ,
CCNT1, CCNT2, CCNY, CCNYL1, CCP110, CCPG1, CCR10, CCR8, CCRL2, CCS, CCSAP, CCSER1, CCSER2, CCT2, CCT3, CCT4, CCT5, CCT6A, CCT6B, CCT6P1, CCT6P3, CCT7, CCT8, CCT8L1P, CCZ1,
CCZ1B, CCZ1P1, CD101, CD101-AS1, CD109, CD109-AS1, CD151, CD160, CD164, CD164L2, CD19, CD200, CD22, CD226, CD247, CD248, CD27, CD27-AS1, CD274, CD276, CD2BP2, CD300A, CD300LG, CD320, CD37,
CD3D, CD40, CD44, CD44-DT, CD46, CD46P1, CD47, CD5, CD52, CD53, CD55, CD58, CD59, CD6, CD63, CD63-AS1, CD68, CD7, CD70, CD72, CD74, CD79B, CD81, CD81-AS1, CD82,
CD83, CD86, CD8A, CD9, CD99, CD99L2, CD99P1, CDA, CDADC1, CDAN1, CDC123, CDC14A, CDC14B, CDC16, CDC20, CDC20-DT, CDC20B, CDC23, CDC25A, CDC25B, CDC25C, CDC26, CDC27, CDC34, CDC37,
CDC37L1, CDC37L1-DT, CDC40, CDC42, CDC42BPA, CDC42BPB, CDC42EP1, CDC42EP2, CDC42EP3, CDC42EP4, CDC42EP5, CDC42SE1, CDC42SE2, CDC45, CDC50A, CDC50B, CDC5L, CDC6, CDC73, CDCA2, CDCA3, CDCA4, CDCA5, CDCA7, CDCA7L,
CDCA8, CDCP1, CDCP2, CDH1, CDH10, CDH11, CDH13-AS2, CDH15, CDH17, CDH2, CDH20, CDH23, CDH24, CDH3, CDH4-AS2, CDH5, CDH7, CDH8, CDHR1, CDHR2, CDHR3, CDHR4, CDHR5, CDIN1, CDIP1,
CDIPT, CDIPTOSP, CDK10, CDK11A, CDK11B, CDK12, CDK13, CDK14, CDK16, CDK17, CDK18, CDK19, CDK2, CDK20, CDK2AP1, CDK2AP2, CDK3, CDK4, CDK5, CDK5R1, CDK5R2, CDK5RAP1, CDK5RAP2, CDK5RAP3, CDK6,
CDK6-AS1, CDK7, CDK8, CDK9, CDKAL1, CDKL1, CDKL3, CDKL4, CDKL5, CDKN1A, CDKN1B, CDKN1C, CDKN2A, CDKN2AIP, CDKN2B, CDKN2B-AS1, CDKN2C, CDKN2D, CDKN3, CDNF, CDO1, CDON, CDPF1, CDR2, CDR2-DT,
CDR2L, CDRT15P3, CDS1, CDS2, CDT1, CDV3, CDX2, CDYL, CDYL-AS1, CDYL2, CEACAM1, CEACAM16-AS1, CEACAM21, CEACAM4, CEACAM7, CEACAM8, CEBPA, CEBPA-DT, CEBPB, CEBPB-AS1, CEBPG, CEBPZ, CEBPZOS, CECR2, CECR3,
CEL, CELF1, CELF2, CELF3, CELF4, CELF5, CELF6, CELSR1, CELSR2, CELSR3, CEMIP, CEMIP2, CEMP1, CENATAC, CEND1, CENPA, CENPB, CENPBD1P, CENPC, CENPCP1, CENPE, CENPF, CENPH, CENPI, CENPK,
CENPL, CENPM, CENPN, CENPO, CENPP, CENPQ, CENPS, CENPS-CORT, CENPT, CENPU, CENPV, CENPW, CENPX, CEP104, CEP112, CEP120, CEP128, CEP131, CEP135, CEP15, CEP152, CEP164, CEP170, CEP170B, CEP19,
CEP192, CEP192P1, CEP20, CEP250, CEP290, CEP295, CEP295NL, CEP350, CEP41, CEP43, CEP44, CEP55, CEP57, CEP57L1, CEP63, CEP68, CEP70, CEP72, CEP76, CEP78, CEP83, CEP83-DT, CEP85, CEP85L, CEP89,
CEP95, CEP97, CEPT1, CERCAM, CERK, CERKL, CEROX1, CERS2, CERS4, CERS5, CERS6, CERT1, CES1, CES2, CES3, CES4A, CES5A, CETN2, CETN3, CETN3-AS1, CETP, CFAP100, CFAP100-DT, CFAP119, CFAP144,
CFAP144P1, CFAP157, CFAP161, CFAP184, CFAP20, CFAP206, CFAP20DC, CFAP210, CFAP221, CFAP251, CFAP263, CFAP276, CFAP298, CFAP299, CFAP36, CFAP410, CFAP418, CFAP418-AS1, CFAP43, CFAP44, CFAP45, CFAP46, CFAP52, CFAP53, CFAP57,
CFAP58, CFAP58-DT, CFAP61, CFAP65, CFAP65-AS1, CFAP68, CFAP69, CFAP70, CFAP73, CFAP74, CFAP91, CFAP92, CFAP96, CFAP97, CFAP99, CFB, CFD, CFDP1, CFL1, CFL1P1, CFL2, CFLAR, CFTR, CGB7, CGB8,
CGGBP1, CGN, CGNL1, CGRRF1, CH25H, CHAC1, CHAD, CHADL, CHAF1A, CHAF1B, CHAMP1, CHAT, CHCHD1, CHCHD10, CHCHD2P1, CHCHD3, CHCHD4, CHCHD5, CHCHD6, CHCHD7, CHCT1, CHD1, CHD1L, CHD2, CHD3,
CHD4, CHD5, CHD6, CHD7, CHD8, CHD9, CHD9NB, CHDH, CHEK1, CHEK2, CHERP, CHFR, CHGA, CHGB, CHIC2, CHID1, CHILL1, CHIT1, CHKA, CHKB, CHKB-CPT1B, CHKB-DT, CHL1, CHLSN, CHML,
CHMP1A, CHMP1B, CHMP2A, CHMP3, CHMP4A, CHMP4B, CHMP4C, CHMP5, CHMP6, CHMP7, CHN2, CHORDC1, CHP1, CHP2, CHPF, CHPT1, CHRAC1, CHRD, CHRDL1, CHRDL2, CHRM1, CHRM1-AS1, CHRNA1, CHRNA10, CHRNA2,
CHRNA3, CHRNA4, CHRNA5, CHRNA7, CHRNB1, CHRNB2, CHRNB4, CHRNE, CHRNG, CHROMR, CHST1, CHST10, CHST11, CHST12, CHST13, CHST14, CHST15, CHST2, CHST3, CHST4, CHST5, CHST6, CHST7, CHST8, CHST9,
CHSY1, CHSY3, CHTF18, CHTF8, CHTOP, CHUK, CHURC1, CHURC1-FNTB, CIAO1, CIAO2A, CIAO2B, CIAO3, CIAPIN1, CIART, CIB1, CIB2, CIB4, CIBAR1, CIBAR1-DT, CIC, CIDEB, CIDECP1, CIITA, CILK1, CILP2,
CIMAP1B, CIMAP1C, CIMAP3, CIMIP2B, CIMIP2C, CIMIP5, CIMIP6, CINP, CIP2A, CIPC, CIRBP, CIRBP-AS1, CIROZ, CIRSR, CISD1, CISD2, CISD3, CISH, CISTR, CIT, CITED1, CITED2, CITED4, CIZ1, CKAP2,
CKAP2-DT, CKAP2L, CKAP4, CKAP5, CKB, CKLF, CKLF-CMTM1, CKMT2-AS1, CKS1B, CKS2, CLASP1, CLASP2, CLASRP, CLBA1, CLC, CLCA3P, CLCC1, CLCF1, CLCN2, CLCN3, CLCN4, CLCN5, CLCN6, CLCN7, CLCNKA,
CLCNKB, CLDN1, CLDN10-AS1, CLDN11, CLDN12, CLDN14, CLDN14-AS1, CLDN15, CLDN16, CLDN19, CLDN23, CLDN3, CLDN4, CLDN5, CLDN6, CLDN7, CLDND1, CLDND1-AS1, CLEC16A, CLEC2D, CLEC4F, CLEC4G, CLEC4GP1, CLHC1, CLIC1,
CLIC3, CLIC4, CLIC5, CLINT1, CLIP1, CLIP3, CLIP4, CLK1, CLK2, CLK3, CLK4, CLLU1-AS1, CLMB, CLMN, CLMP, CLN3, CLN5, CLN6, CLN8, CLN8-AS1, CLNS1A, CLOCK, CLP1, CLPB, CLPP,
CLPS, CLPSL1, CLPSL2, CLPTM1, CLPTM1L, CLPX, CLSPN, CLSTN1, CLSTN2, CLSTN3, CLTA, CLTB, CLTC, CLTCL1, CLU, CLUH, CLUHP3, CLUL1, CLVS1, CLVS2, CLYBL, CMAS, CMBL, CMC1, CMC2,
CMC4, CMIP, CMKLR1, CMKLR2, CMPK1, CMPK2, CMTM2, CMTM3, CMTM4, CMTM5, CMTM6, CMTM7, CMTM8, CMTR1, CMTR2, CNBD2, CNBP, CNDP2, CNEP1R1, CNFN, CNGA1, CNGA4, CNGB3, CNIH1, CNIH2,
CNIH3, CNIH3-AS2, CNKSR1, CNKSR3, CNN1, CNN2, CNN3, CNNM1, CNNM2, CNNM3, CNNM4, CNOT1, CNOT10, CNOT11, CNOT12, CNOT2, CNOT3, CNOT4, CNOT6, CNOT6L, CNOT7, CNOT8, CNOT9, CNP, CNPPD1,
CNPY2, CNPY4, CNR1, CNRIP1, CNST, CNTD1, CNTFR, CNTLN, CNTN2, CNTN5, CNTNAP1, CNTNAP2, CNTNAP3, CNTNAP5, CNTNAP5-DT, CNTRL, CNTROB, COA1, COA3, COA4, COA5, COA6, COA6-AS1, COA7, COA8,
COASY, COBL, COBLL1, COCH, COG1, COG2, COG3, COG4, COG5, COG6, COG7, COG8, COIL, COL11A1, COL11A2, COL12A1, COL14A1, COL15A1, COL16A1, COL18A1, COL19A1, COL1A1, COL1A2, COL20A1, COL21A1,
COL23A1, COL24A1, COL25A1, COL25A1-DT, COL26A1, COL27A1, COL2A1, COL4A3, COL4A4, COL4A6, COL5A1, COL5A3, COL6A1, COL6A2, COL6A3, COL6A4P1, COL7A1, COL8A1, COL9A1, COL9A2, COL9A3, COLEC11, COLEC12, COLGALT1, COLQ,
COMMD1, COMMD2, COMMD3, COMMD3-BMI1, COMMD4, COMMD5, COMMD6, COMMD7, COMMD9, COMT, COMTD1, COP1, COPA, COPB1, COPB2, COPB2-DT, COPE, COPG2, COPRS, COPS2, COPS4, COPS5, COPS5P2, COPS6, COPS7A,
COPS7B, COPS8, COPS8-DT, COPS9, COPZ1, COQ10A, COQ10B, COQ3, COQ4, COQ5, COQ6, COQ7, COQ7-DT, COQ8A, COQ8B, COQ9, CORIN, CORO1A, CORO1B, CORO1C, CORO2A, CORO2B, CORO7, CORO7-PAM16, COSMOC,
COTL1, COX10, COX10-DT, COX11, COX14, COX15, COX16, COX17, COX18, COX19, COX20, COX4I1, COX5A, COX5B, COX6B1, COX6B2, COX6C, COX6CP12, COX7A2, COX7A2L, COX7C, COX8A, COX8C, COX8CP1, COXFA4L2,
COXFA4L3, CP, CPA1, CPA5, CPA6, CPAMD8, CPAP, CPB2-AS1, CPD, CPE, CPEB2, CPEB2-DT, CPEB3, CPEB4, CPED1, CPLANE1, CPLANE2, CPLX1, CPLX2, CPLX3, CPM, CPN2, CPNE1, CPNE2, CPNE3,
CPNE4, CPNE5, CPNE6, CPNE7, CPNE8, CPNE9, CPOX, CPPED1, CPQ, CPS1, CPSF1, CPSF2, CPSF3, CPSF4, CPSF4L, CPSF6, CPSF7, CPT1B, CPT1C, CPT2, CPTP, CPVL, CPVL-AS2, CPXM1, CPXM2,
CPZ, CR1, CR1L, CR2, CR559946.1, CRABP1, CRABP2, CRACD, CRACR2A, CRACR2B, CRADD, CRAMP1, CRAT, CRB1, CRB2, CRB3, CRBN, CRCP, CRCT1, CREB1, CREB3, CREB3L1, CREB3L2, CREB3L2-AS1, CREB3L3,
CREB3L4, CREB5, CREBBP, CREBL2, CREBRF, CREBZF, CREG1, CRELD1, CRELD2, CREM, CRHBP, CRHR1, CRHR2, CRIM1, CRIM1-DT, CRIP1, CRIP1P1, CRIP2, CRIP3, CRIPT, CRIPTO, CRISPLD1, CRISPLD2, CRK, CRKL,
CRLF1, CRLF2, CRLF3, CRLS1, CRMP1, CRNKL1, CROCC, CROCCP2, CROCCP3, CROT, CRPPA, CRTAC1, CRTAM, CRTAP, CRTC1, CRTC2, CRTC3, CRTC3-AS1, CRX, CRY1, CRY2, CRYAB, CRYBA2, CRYBB2P1, CRYBG1,
CRYBG2, CRYBG3, CRYGD, CRYGEP, CRYGN, CRYM, CRYZ, CRYZL1, CRYZL2P, CRYZL2P-SEC16B, CS, CSAD, CSDC2, CSDE1, CSE1L, CSE1L-DT, CSF1, CSF2, CSF2RB, CSF3, CSF3R, CSGALNACT1, CSGALNACT2, CSGALNACT2-DT, CSH2,
CSK, CSKMT, CSMD2, CSNK1A1, CSNK1D, CSNK1E, CSNK1G1, CSNK1G2, CSNK1G3, CSNK2A1, CSNK2A2, CSNK2B, CSPG4, CSPG4P13, CSPG5, CSPP1, CSRNP1, CSRNP2, CSRNP3, CSRP1, CSRP2, CST1, CST2, CST3, CST4,
CST5, CST9, CSTB, CSTF1, CSTF2, CSTF3, CSTF3-DT, CSTP2, CSTPP1, CT47C1, CT66, CT75, CTBP1, CTBP1-AS, CTBP1-DT, CTBP2, CTBS, CTC1, CTCF, CTCFL, CTDNEP1, CTDP1, CTDSP1, CTDSP2, CTDSPL2,
CTF1, CTH, CTHRC1, CTIF, CTNNA1, CTNNA1-AS1, CTNNA2, CTNNAL1, CTNNB1, CTNNBIP1, CTNNBL1, CTNND1, CTNND2, CTNS, CTPS1, CTR9, CTRB1, CTRB2, CTRC, CTSA, CTSB, CTSC, CTSD, CTSH, CTSK,
CTSL, CTSO, CTSS, CTSV, CTSW, CTSZ, CTTN, CTTNBP2, CTTNBP2NL, CTU2, CTXN2, CTXND2, CUEDC1, CUEDC2, CUL1, CUL2, CUL3, CUL4A, CUL4B, CUL5, CUL7, CUL9, CUTA, CUTC, CUX1,
CUZD1, CWC15, CWC25, CWF19L1, CWF19L2, CX3CL1, CXADR, CXCL1, CXCL12, CXCL16, CXCL17, CXCL2, CXCL3, CXCL6, CXCR6, CXorf38, CXorf58, CXXC1, CXXC1P1, CXXC4, CXXC4-AS1, CXXC5, CXXC5-AS1, CYB561, CYB561A3,
CYB561D1, CYB561D2, CYB5A, CYB5B, CYB5D2, CYB5R1, CYB5R2, CYB5R3, CYB5R4, CYB5R5, CYBA, CYBC1, CYBRD1, CYC1, CYCS, CYCSP52, CYFIP1, CYFIP2, CYGB, CYLD, CYLD-AS1, CYMP, CYP11A1, CYP17A1, CYP19A1,
CYP1A1, CYP1B1, CYP1B1-AS1, CYP20A1, CYP21A2, CYP24A1, CYP26A1, CYP26B1, CYP27A1, CYP27B1, CYP27C1, CYP2A7, CYP2B6, CYP2D6, CYP2E1, CYP2F1, CYP2J2, CYP2R1, CYP2S1, CYP2T1P, CYP2T3P, CYP2U1, CYP2U1-AS1, CYP39A1, CYP3A4,
CYP3A43, CYP3A51P, CYP46A1, CYP4A22, CYP4F11, CYP4F12, CYP4F22, CYP4F26P, CYP4F3, CYP4F8, CYP4V2, CYP4X1, CYP51A1, CYP51A1-AS1, CYP8B1, CYREN, CYRIA, CYRIB, CYS1, CYSTM1, CYTH1, CYTH2, CYTH3, CYTH4, CZIB,
CZIB-DT, D2HGDH, DAAM1, DAAM2, DAB1, DAB2, DAB2IP, DACH1, DACT1, DACT3, DACT3-AS1, DAD1, DAG1, DAGLA, DAGLB, DALRD3, DANCR, DAND5, DANT2, DAO, DAP, DAP-DT, DAP3, DAPK1, DAPK2,
DAPK3, DAPP1, DARS1, DARS1-AS1, DARS2, DAXX, DAZAP1, DAZAP2, DAZL, DBF4, DBF4B, DBI, DBIL5P, DBIL5P2, DBN1, DBNDD1, DBNDD2, DBNL, DBP, DBT, DCAF1, DCAF11, DCAF12, DCAF13, DCAF15,
DCAF16, DCAF17, DCAF4, DCAF5, DCAF6, DCAF7, DCAF8, DCAF8-DT, DCAKD, DCBLD1, DCBLD2, DCDC1, DCDC2C, DCHS1, DCHS2, DCK, DCLK1, DCLK2, DCLK3, DCLRE1A, DCLRE1B, DCLRE1C, DCP1A, DCP1B, DCP2,
DCPH1, DCST2, DCSTAMP, DCT, DCTD, DCTN1, DCTN2, DCTN3, DCTN4, DCTN5, DCTN6, DCTN6-DT, DCTPP1, DCUN1D1, DCUN1D2, DCUN1D3, DCUN1D4, DCUN1D5, DCXR, DCXR-DT, DDA1, DDAH1, DDAH2, DDB1, DDB2,
DDC, DDHD1, DDHD1-DT, DDHD2, DDI2, DDIAS, DDIT3, DDIT4, DDIT4-AS1, DDN, DDN-AS1, DDOST, DDR1, DDR2, DDRGK1, DDX1, DDX10, DDX11, DDX11-AS1, DDX11L10, DDX11L17, DDX11L5, DDX17, DDX18, DDX19A,
DDX19A-DT, DDX19B, DDX23, DDX24, DDX25, DDX27, DDX31, DDX39B, DDX39B-AS1, DDX3X, DDX3Y, DDX41, DDX42, DDX46, DDX47, DDX49, DDX5, DDX50, DDX51, DDX52, DDX54, DDX55, DDX56, DDX59, DDX6,
DDX60, DDX60L, DEAF1, DECR1, DECR2, DEDD, DEDD2, DEF6, DEF8, DEFB1, DEFB122, DEFB136, DEGS1, DEK, DELE1, DEMA1, DENND10, DENND1A, DENND1C, DENND2A, DENND2B, DENND2C, DENND2D, DENND3, DENND3-AS1,
DENND4A, DENND4B, DENND4C, DENND5A, DENND5B, DENND5B-AS1, DENND6A, DENND6A-DT, DENND6B, DENR, DEPDC1, DEPDC4, DEPDC5, DEPDC7, DEPP1, DEPTOR, DERA, DERL1, DERL2, DERL3, DES, DESI1, DESI2, DET1, DEUP1,
DEXI, DFFA, DFFB, DGAT1, DGAT2, DGAT2-DT, DGCR2, DGCR6L, DGCR8, DGKA, DGKB, DGKD, DGKE, DGKG, DGKI, DGKK, DGKQ, DGKZ, DGLUCY, DGUOK, DGUOK-AS1, DHCR24, DHCR7, DHCR7-DT, DHDDS,
DHDH, DHFR, DHFR2, DHH, DHH-AS1, DHODH, DHPS, DHRS1, DHRS11, DHRS12, DHRS13, DHRS2, DHRS3, DHRS4, DHRS4-AS1, DHRS4L1, DHRS4L2, DHRS7, DHRS7B, DHRS9, DHTKD1, DHX15, DHX16, DHX29, DHX30,
DHX32, DHX33, DHX34, DHX35, DHX36, DHX37, DHX38, DHX40, DHX58, DHX8, DHX9, DIABLO, DIAPH1, DIAPH3-AS1, DICER1, DICER1-AS1, DIDO1, DIMT1, DIO1, DIO2, DIO3, DIO3OS, DIP2A, DIP2B, DIP2C,
DIP2C-AS1, DIPK1A, DIPK1B, DIPK2A, DIRAS1, DIRAS2, DIRAS3, DIRC3, DIS3, DIS3L, DIS3L-AS1, DIS3L2, DISC1, DISP2, DISP3, DIXDC1, DKC1, DKFZP434A062, DKK1, DKK2, DKK3, DKKL1, DLAT, DLC1, DLD,
DLEU2, DLG1, DLG1-AS1, DLG2, DLG3, DLG4, DLG5, DLGAP1, DLGAP3, DLGAP4, DLGAP4-AS1, DLGAP5, DLK2, DLL1, DLL3, DLL4, DLST, DLX1, DLX3, DLX4, DLX5, DLX6, DMAC2, DMAC2L, DMAP1,
DMC1, DMD, DMGDH, DMKN, DMPK, DMRT3, DMRTA1, DMRTC2, DMTF1, DMTF1-AS1, DMTN, DMWD, DMXL1, DMXL2, DNA2, DNAAF1, DNAAF10, DNAAF11, DNAAF19, DNAAF2, DNAAF3, DNAAF4, DNAAF4-CCPG1, DNAAF5, DNAAF6,
DNAAF8, DNAAF9, DNAH1, DNAH10, DNAH11, DNAH12, DNAH14, DNAH17, DNAH2, DNAH6, DNAH7, DNAH8, DNAH9, DNAI1, DNAI2, DNAI3, DNAI4, DNAI7, DNAJA1, DNAJA2, DNAJA2-DT, DNAJA4, DNAJA4-DT, DNAJB1, DNAJB11,
DNAJB12, DNAJB13, DNAJB14, DNAJB2, DNAJB4, DNAJB5, DNAJB5-DT, DNAJB6, DNAJB8, DNAJB8-AS1, DNAJB9, DNAJC1, DNAJC10, DNAJC11, DNAJC12, DNAJC13, DNAJC14, DNAJC16, DNAJC17, DNAJC18, DNAJC19, DNAJC2, DNAJC21, DNAJC24, DNAJC25,
DNAJC25-GNG10, DNAJC27, DNAJC27-AS1, DNAJC28, DNAJC3, DNAJC3-DT, DNAJC30, DNAJC4, DNAJC5, DNAJC6, DNAJC7, DNAJC8, DNAJC9, DNAJC9-AS1, DNAL1, DNAL4, DNALI1, DNASE1, DNASE1L1, DNASE1L3, DNASE2, DNER, DNHD1, DNLZ, DNM1,
DNM1L, DNM1P46, DNM2, DNM3, DNMBP, DNMBP-AS1, DNMT1, DNMT3A, DNMT3B, DNMT3L, DNPEP, DNPEP-AS1, DNPH1, DNTTIP1, DNTTIP2, DOC2A, DOC2B, DOCK1, DOCK10, DOCK11, DOCK2, DOCK3, DOCK4, DOCK5, DOCK6,
DOCK7, DOCK7-DT, DOCK8, DOCK9, DOHH, DOK1, DOK4, DOK5, DOK6, DOK7, DOLK, DOLPP1, DONSON, DOP1A, DOP1B, DORIP1, DOT1L, DOT1L-AS1, DPAGT1, DPCD, DPEP1, DPEP2NB, DPF1, DPF2, DPF3,
DPH1, DPH2, DPH3, DPH3P2, DPH5, DPH5-DT, DPH6-DT, DPH7, DPM2, DPP10, DPP10-AS1, DPP3, DPP4, DPP7, DPP8, DPP9, DPP9-AS1, DPY19L1, DPY19L2P1, DPY19L2P5, DPY19L3, DPY19L3-DT, DPY19L4, DPY30, DPYD,
DPYSL2, DPYSL3, DPYSL4, DPYSL5, DQX1, DR1, DRAM1, DRAM2, DRAP1, DRC1, DRC10, DRC11, DRC12, DRC2, DRC3, DRC4, DRC7, DRC8, DRC9, DRD1, DRD4, DRG1, DRG2, DRGX, DROSHA,
DSC1, DSC2, DSC3, DSCAML1, DSCC1, DSCR10, DSCR9, DSE, DSEL, DSEL-AS1, DSG2, DSP, DSP-AS1, DST, DSTN, DSTNP2, DSTYK, DTD1, DTD2, DTL, DTNA, DTNB, DTNBP1, DTWD1, DTWD2,
DTX1, DTX2, DTX3, DTX3L, DTX4, DTYMK, DUBR, DUOX1, DUS1L, DUS2, DUS3L, DUS4L, DUSP1, DUSP10, DUSP11, DUSP12, DUSP13B, DUSP14, DUSP15, DUSP16, DUSP19, DUSP2, DUSP22, DUSP23, DUSP26,
DUSP28, DUSP3, DUSP4, DUSP5, DUSP6, DUSP7, DUSP8, DUSP9, DUT, DUT-AS1, DVL1, DVL2, DVL3, DXO, DYM, DYNC1H1, DYNC1I1, DYNC1I2, DYNC1LI1, DYNC1LI2, DYNC1LI2-DT, DYNC2H1, DYNC2I1, DYNC2I2, DYNC2LI1,
DYNLL1, DYNLL2, DYNLL2-DT, DYNLRB1, DYNLT1, DYNLT2, DYNLT2B, DYNLT3, DYNLT4, DYRK1A, DYRK1B, DYRK2, DYRK3, DYRK3-AS1, DYRK4, DYSF, DZANK1, DZIP1, DZIP3, E2F1, E2F2, E2F3, E2F4, E2F5, E2F6,
E2F7, E2F8, E4F1, EAF1, EAF2, EAPP, EARS2, EBAG9, EBF1, EBF3, EBF4, EBI3, EBLN3P, EBNA1BP2, EBP, EBPL, ECD, ECE1, ECE2, ECEL1P2, ECH1, ECHDC1, ECHDC2, ECHS1, ECI1,
ECI2, ECI2-DT, ECM1, ECPAS, ECSCR, ECSIT, ECT2, EDA, EDARADD, EDC3, EDC4, EDDM13, EDEM1, EDEM2, EDEM3, EDF1, EDIL3, EDIL3-DT, EDN2, EDN3, EDNRB, EDRF1, EDRF1-DT, EEA1, EED,
EEF1A1, EEF1A1P23, EEF1A1P45, EEF1A2, EEF1AKMT1, EEF1AKMT2, EEF1AKMT3, EEF1B2, EEF1B2P2, EEF1D, EEF1E1, EEF1G, EEF2, EEF2K, EEF2KMT, EEFSEC, EEIG1, EEIG2, EEPD1, EFCAB11, EFCAB12, EFCAB13, EFCAB14, EFCAB5, EFCAB6,
EFCAB7, EFCAB9, EFCC1, EFEMP1, EFEMP2, EFHB, EFHC1, EFHC2, EFHD1, EFHD2, EFL1, EFNA1, EFNA2, EFNA3, EFNA4, EFNA4-EFNA3, EFNB1, EFNB2, EFNB3, EFR3A, EFR3B, EFTUD2, EGF, EGFL7, EGFL8,
EGFR, EGLN1, EGLN2, EGLN3, EGOT, EGR1, EGR2, EGR3, EGR4, EHBP1, EHD1, EHD2, EHD3, EHD4, EHF, EHHADH, EHMT1, EHMT2, EHMT2-AS1, EI24, EID1, EID2B, EIF1, EIF1AD, EIF1AX,
EIF1AY, EIF1B, EIF2A, EIF2AK1, EIF2AK2, EIF2AK3, EIF2AK3-DT, EIF2AK4, EIF2B1, EIF2B2, EIF2B3, EIF2B4, EIF2B5, EIF2D, EIF2S1, EIF2S3, EIF3A, EIF3B, EIF3D, EIF3E, EIF3G, EIF3H, EIF3I, EIF3J, EIF3J-DT,
EIF3K, EIF3L, EIF3M, EIF4A1, EIF4A2, EIF4A3, EIF4B, EIF4E, EIF4E1B, EIF4E2, EIF4E3, EIF4EBP1, EIF4EBP2, EIF4EBP3, EIF4ENIF1, EIF4G1, EIF4G2, EIF4G3, EIF4H, EIF5, EIF5A, EIF5A2, EIF5B, EIF6, EIPR1,
ELAC2, ELAPOR1, ELAPOR2, ELAVL1, ELAVL2, ELF1, ELF2, ELF3, ELF4, ELFN1, ELFN1-AS1, ELFN2, ELK3, ELK4, ELL, ELL2, ELL3, ELMO1, ELMO1-AS1, ELMO2, ELMO3, ELMOD1, ELMOD2, ELMOD3, ELN,
ELOA, ELOA-AS1, ELOB, ELOC, ELOF1, ELOVL1, ELOVL2, ELOVL2-AS1, ELOVL3, ELOVL4, ELOVL5, ELOVL6, ELOVL7, ELP1, ELP2, ELP3, ELP4, ELP5, ELP6, EMBP1, EMC1, EMC1-AS1, EMC10, EMC2, EMC3,
EMC6, EMC7, EMC8, EMC9, EMD, EME1, EME2, EMG1, EMG1-1, EMID1, EMILIN1, EMILIN2, EML1, EML2, EML2-AS1, EML3, EML4, EML5, EML6, EMP2, EMP3, EMSY, EMSY-DT, EMX1, EMX2,
EMX2OS, EN1, ENAH, ENC1, ENDOD1, ENDOG, ENDOU, ENDOV, ENG, ENGASE, ENHO, ENKD1, ENKUR, ENO1, ENO1-AS1, ENO2, ENO3, ENO4, ENOPH1, ENOSF1, ENOX2, ENPP1, ENPP2, ENPP3, ENPP4,
ENPP5, ENSA, ENSG00000004866, ENSG00000063587, ENSG00000064489, ENSG00000100101, ENSG00000105694, ENSG00000105793, ENSG00000105889, ENSG00000111671, ENSG00000111780, ENSG00000111850, ENSG00000112541, ENSG00000115239, ENSG00000116957, ENSG00000119812, ENSG00000120341, ENSG00000120709, ENSG00000124224, ENSG00000124593, ENSG00000130703, ENSG00000133961, ENSG00000137843, ENSG00000139323, ENSG00000140650,
ENSG00000141858, ENSG00000141979, ENSG00000142539, ENSG00000144455, ENSG00000144785, ENSG00000145391, ENSG00000145979, ENSG00000146521, ENSG00000148362, ENSG00000149557, ENSG00000151067, ENSG00000151327, ENSG00000155070, ENSG00000156273, ENSG00000157306, ENSG00000158169, ENSG00000158747, ENSG00000159216, ENSG00000159239, ENSG00000162840, ENSG00000163156, ENSG00000163602, ENSG00000164053, ENSG00000164393, ENSG00000164616,
ENSG00000165121, ENSG00000166104, ENSG00000166272, ENSG00000166848, ENSG00000167774, ENSG00000167807, ENSG00000168746, ENSG00000168852, ENSG00000169084, ENSG00000169093, ENSG00000170089, ENSG00000170919, ENSG00000171570, ENSG00000171714, ENSG00000172014, ENSG00000173366, ENSG00000174403, ENSG00000174930, ENSG00000176124, ENSG00000176654, ENSG00000176700, ENSG00000176912, ENSG00000176933, ENSG00000176998, ENSG00000177337,
ENSG00000177418, ENSG00000177822, ENSG00000178636, ENSG00000178882, ENSG00000179082, ENSG00000180019, ENSG00000180385, ENSG00000180610, ENSG00000181135, ENSG00000181222, ENSG00000181355, ENSG00000181819, ENSG00000182057, ENSG00000182257, ENSG00000182621, ENSG00000183674, ENSG00000184012, ENSG00000184220, ENSG00000185168, ENSG00000186184, ENSG00000186301, ENSG00000186369, ENSG00000186448, ENSG00000186466, ENSG00000186543,
ENSG00000186854, ENSG00000187534, ENSG00000187695, ENSG00000187762, ENSG00000187812, ENSG00000187988, ENSG00000188002, ENSG00000188185, ENSG00000188223, ENSG00000188280, ENSG00000188828, ENSG00000196096, ENSG00000196295, ENSG00000196605, ENSG00000196826, ENSG00000196951, ENSG00000197099, ENSG00000197182, ENSG00000197536, ENSG00000197670, ENSG00000197912, ENSG00000197943, ENSG00000198106, ENSG00000198211, ENSG00000198454,
ENSG00000198788, ENSG00000198948, ENSG00000199622, ENSG00000200084, ENSG00000200708, ENSG00000201384, ENSG00000203321, ENSG00000203363, ENSG00000203441, ENSG00000203497, ENSG00000203546, ENSG00000203706, ENSG00000203709, ENSG00000203761, ENSG00000203804, ENSG00000204031, ENSG00000204055, ENSG00000204060, ENSG00000204183, ENSG00000204188, ENSG00000204422, ENSG00000204434, ENSG00000204685, ENSG00000204709, ENSG00000205360,
ENSG00000205361, ENSG00000205534, ENSG00000205622, ENSG00000205716, ENSG00000205754, ENSG00000205794, ENSG00000205879, ENSG00000205971, ENSG00000205976, ENSG00000206090, ENSG00000206120, ENSG00000206145, ENSG00000206417, ENSG00000206549, ENSG00000206828, ENSG00000211643, ENSG00000211674, ENSG00000212961, ENSG00000213026, ENSG00000213032, ENSG00000213076, ENSG00000213089, ENSG00000213149, ENSG00000213160, ENSG00000213204,
ENSG00000213209, ENSG00000213210, ENSG00000213228, ENSG00000213250, ENSG00000213297, ENSG00000213303, ENSG00000213386, ENSG00000213433, ENSG00000213467, ENSG00000213509, ENSG00000213790, ENSG00000213888, ENSG00000213904, ENSG00000213997, ENSG00000213999, ENSG00000214145, ENSG00000214161, ENSG00000214189, ENSG00000214264, ENSG00000214347, ENSG00000214369, ENSG00000214433, ENSG00000214439, ENSG00000214559, ENSG00000214560,
ENSG00000214646, ENSG00000214727, ENSG00000214796, ENSG00000214825, ENSG00000214826, ENSG00000214881, ENSG00000214900, ENSG00000214976, ENSG00000215067, ENSG00000215094, ENSG00000215110, ENSG00000215154, ENSG00000215158, ENSG00000215165, ENSG00000215440, ENSG00000215447, ENSG00000215464, ENSG00000215478, ENSG00000215483, ENSG00000215486, ENSG00000215790, ENSG00000215838, ENSG00000215878, ENSG00000215881, ENSG00000216360,
ENSG00000216676, ENSG00000216775, ENSG00000217135, ENSG00000217801, ENSG00000217862, ENSG00000218048, ENSG00000218198, ENSG00000218226, ENSG00000218586, ENSG00000218617, ENSG00000218676, ENSG00000218902, ENSG00000219298, ENSG00000219993, ENSG00000220204, ENSG00000220412, ENSG00000220585, ENSG00000220734, ENSG00000220804, ENSG00000220884, ENSG00000221042, ENSG00000221571, ENSG00000221990, ENSG00000222693, ENSG00000222895,
ENSG00000223398, ENSG00000223475, ENSG00000223476, ENSG00000223478, ENSG00000223485, ENSG00000223508, ENSG00000223635, ENSG00000223653, ENSG00000223657, ENSG00000223669, ENSG00000223725, ENSG00000223734, ENSG00000223745, ENSG00000223749, ENSG00000223768, ENSG00000223791, ENSG00000223797, ENSG00000223799, ENSG00000223804, ENSG00000223813, ENSG00000223935, ENSG00000223951, ENSG00000223967, ENSG00000223982, ENSG00000224032,
ENSG00000224040, ENSG00000224043, ENSG00000224063, ENSG00000224066, ENSG00000224082, ENSG00000224086, ENSG00000224093, ENSG00000224128, ENSG00000224157, ENSG00000224277, ENSG00000224311, ENSG00000224312, ENSG00000224318, ENSG00000224334, ENSG00000224367, ENSG00000224418, ENSG00000224441, ENSG00000224467, ENSG00000224505, ENSG00000224579, ENSG00000224616, ENSG00000224647, ENSG00000224666, ENSG00000224671, ENSG00000224679,
ENSG00000224680, ENSG00000224713, ENSG00000224786, ENSG00000224806, ENSG00000224808, ENSG00000224816, ENSG00000224825, ENSG00000224854, ENSG00000224916, ENSG00000224933, ENSG00000224963, ENSG00000224988, ENSG00000225014, ENSG00000225028, ENSG00000225039, ENSG00000225138, ENSG00000225173, ENSG00000225194, ENSG00000225205, ENSG00000225302, ENSG00000225387, ENSG00000225407, ENSG00000225413, ENSG00000225422, ENSG00000225442,
ENSG00000225446, ENSG00000225463, ENSG00000225496, ENSG00000225506, ENSG00000225511, ENSG00000225513, ENSG00000225521, ENSG00000225530, ENSG00000225640, ENSG00000225650, ENSG00000225670, ENSG00000225675, ENSG00000225711, ENSG00000225727, ENSG00000225742, ENSG00000225746, ENSG00000225760, ENSG00000225774, ENSG00000225806, ENSG00000225816, ENSG00000225880, ENSG00000225905, ENSG00000225914, ENSG00000225931, ENSG00000225938,
ENSG00000225969, ENSG00000225975, ENSG00000225978, ENSG00000225979, ENSG00000225981, ENSG00000226032, ENSG00000226054, ENSG00000226074, ENSG00000226191, ENSG00000226200, ENSG00000226212, ENSG00000226239, ENSG00000226242, ENSG00000226314, ENSG00000226330, ENSG00000226355, ENSG00000226386, ENSG00000226419, ENSG00000226432, ENSG00000226435, ENSG00000226440, ENSG00000226478, ENSG00000226510, ENSG00000226536, ENSG00000226564
